Organism: Mus musculus
Source: miEAA, miRWalk GO mature

microRNAs (3):
- mmu-miR-124-3p
- mmu-miR-9-5p
- mmu-miR-758-3p

microRNA set: GO0015299 solute:hydrogen antiporter activity
